negative regulation of inflammatory response
Xenopus tropicalis, Gene Ontology annotations

Any process that stops, prevents, or reduces the frequency, rate or extent of the inflammatory response.

Identifier: GO:0050728
Synonyms: anti-inflammatory response; down regulation of inflammatory response; down-regulation of inflammatory response; downregulation of inflammatory response
Parent terms: is a negative regulation of defense response; is a negative regulation of response to external stimulus; is a regulation of inflammatory response
Regulates: negatively regulates inflammatory response
Child terms with annotated genes: negative regulation of inflammatory response to antigenic stimulus (1); negative regulation of inflammatory response to wounding (1); negative regulation of neuroinflammatory response (6)
Aspect: biological process
Evidence codes: IBA biological aspect of ancestor; ISS sequence or structural similarity

Genes annotated directly (1):
- macir (macrophage immunometabolism regulator): acts upstream of or within, ISS

Genes annotated directly: involved in, IBA (19):
nlrc3, acod1lb, acod1, ptger4, fndc4, pparg, acod1la, tnfaip6, otulin, il22, aoah, tnfaip8l2, il10, ppara, rora, nr1h4, ppard, nr1h2, nr1h5

Further genes annotated to more specific terms (8):
- cst7 (cystatin F)
- extl3 (exostosin like glycosyltransferase 3)
- LOC105946696
- LOC108645831
- LOC116408571
- LOC116408943
- LOC116408944
- mkrn2 (makorin ring finger protein 2)
